4-hydroxybenzoate polyprenyltransferase activity
Macaca mulatta, Gene Ontology annotations

Catalysis of the reaction: 4-hydroxybenzoate + an all-trans-polyprenyl diphosphate = a 4-hydroxy-3-all-trans-polyprenylbenzoate + diphosphate.

Identifier: GO:0008412
Synonyms: 4-HB polyprenyltransferase activity; para-hydroxybenzoate transferase activity; para-hydroxybenzoate-polyprenyl diphosphate transferase activity; para-hydroxybenzoate:polyprenyltransferase activity; PHB polyprenyl diphosphate transferase activity
Parent terms: is a prenyltransferase activity
Aspect: molecular function
Evidence codes: IBA biological aspect of ancestor; IEA electronic annotation

Genes annotated directly (2):
- COQ2 (coenzyme Q2, polyprenyltransferase): enables, IBA; IEA
- UBIAD1 (UbiA prenyltransferase domain containing 1): enables, IEA
